Organism: Caenorhabditis elegans
Source: WormEnrichr library GO Biological Process GeneRIF
Set type: genes linked to the term through PubMed papers that mention both

Genes (17):
alg-1, alg-2, alg-5, cam-1, ced-3, cpb-3, cyld-1, dpl-1, elt-2, elt-7, gsk-3, lin-17, lin-22, lin-28, pash-1, ubr-1, vang-1

Gene list: regulation of cell differentiation (GO:0045595)
